PMC7902901 F3
Homo sapiens, Enrichr library PFOCR Pathways 2023

Study: PMC7902901
Set type: genes read from a pathway figure of a published paper
Resource: https://pfocr.wikipathways.org/

Genes (11):
- XIAP (X-linked inhibitor of apoptosis)
- ACD (ACD shelterin complex subunit and telomerase recruitment factor)
- NANOG (Nanog homeobox)
- SET (SET nuclear proto-oncogene)
- RUNX1 (RUNX family transcription factor 1)
- ELL (elongation factor for RNA polymerase II)
- BCR (BCR activator of RhoGEF and GTPase)
- SHC1 (SHC adaptor protein 1)
- TYSND1 (trypsin like peroxisomal matrix peptidase 1)
- ACY1 (aminoacylase 1)
- SOX2 (SRY-box transcription factor 2)
